Organism: Schizosaccharomyces pombe
Source: Gene Ontology annotations
Aspect: molecular function
Evidence codes: IGI genetic interaction

Genes annotated directly (1):
- fip1 (Fe permease Fip1): enables, IGI with fio1 (part of iron ion import across plasma membrane) PMID:8995275

GO term: high-affinity ferrous iron transmembrane transporter activity
Enables the transfer of ferrous iron (Fe(II) or Fe2+) ions from one side of a membrane to the other. In high-affinity transport the transporter is able to bind the solute even if it is only present at very low concentrations.
Identifier: GO:0061840
Synonyms: high affinity ferrous uptake transmembrane transporter activity; high-affinity ferrous iron uptake transmembrane transporter activity
Parent terms: is a ferrous iron transmembrane transporter activity
